Organism: Mus musculus (genes given as human orthologs)
Source: Harmonizome dataset Allen Brain Atlas Adult Mouse Brain Tissue Gene Expression Profiles
Set type: tissue
Association: gene-tissue associations by differential expression of gene across tissues
Measurement: gene expression by in situ hybridization

High expression (589):
SPATA22, SKA1, LOC100129361, H2AZ1, STK4, EBF1, TIMM17A, AK8, CTSK, ZKSCAN2, SPZ1, HOXB5, TCAF2, UBAC1, PTPN7, NT5DC1, STAT5A, URGCP, F2RL2, ACBD6, CD177, SHLD2, AKR1C4, MTUS2, CBLIF,
ENTPD5, HOXB6, GIMAP6, CBX1, LRIG2, PAX8, ERICH6, CREB3L2, LIAT1, HOXA5, ZBTB49, PSMD7, EBF3, CHID1, CTSB, KRT81, CHRNB1, SLC6A16, SH2D4A, GGN, PCDHB2, NFAM1, DEF6, SPATC1L, SARS1,
SPIDR, IL36B, OR52J3, TOPORS, UACA, PFKFB3, CAMTA1, TBCB, USP31, CYP2R1, UPP1, ROBO4, DPP9, OLR1, SPMIP3, SHROOM2, CNTD1, PRRG3, ACSF3, NDUFA12, VWA5B2, PGLYRP1, ASXL2, NLRP10, PIGQ,
DNTTIP2, SACK1A, SHC4, NUDT17, LEPROTL1, PTPRCAP, MRRF, VEGFA, GYPC, RHOD, PRR32, TCP11X2, IWS1, MRPS6, GULP1, GCC2, CALML4, STK39, MRTO4, PTGFR, ARHGAP9, TSPYL4, ATXN2, MZT1, ADAM32,
HOXC6, GFUS, FBXO24, HSD17B1, WFDC9, PBRM1, MIGA1, ESPNL, POLM, RNF157, GAS2, WDR41, RNF103, SLC9A1, DNTTIP1, HEG1, HOXA2, ABCA5, GNA13, LIMK2, PIPOX, B2M, TRPM2, KCNA7, ACOX2,
HSP90AB1, KMT2B, GEN1, ARFGEF1, DRG1, LYG1, SCX, TEN1, SLC39A4, OARD1, SALL3, NAT9, FOXI2, GKN1, ADAMTS5, IL17D, IGFBP3, TIMM9, CD82, BCL2L15, HOXC4, TC2N, APOE, AHCYL1, OR13D1,
ATP9A, NPHS2, KRT5, VDAC1, LAMB1, RILP, BGN, ABCB8, PKD1L3, MSH4, PNLIPRP1, MAPRE3, UBA1, GPX5, E2F4, TSPO, STPG3, FASTKD1, MIDEAS, GSTO1, TOR1AIP1, DRAM2, VPREB3, FGF12, MORC4,
SYNE4, CEP70, SCRN2, KIAA2013, STK35, FBXO31, TRNAU1AP, TRIM2, ITGBL1, ARK2N, C12orf71, FZD4, NRM, TMEM181, HARS2, KL, MAT1A, HUS1, PLIN4, NEK4, SCN11A, IL33, MARCHF3, PBK, EIF3E,
OR51T1, ALMS1, RMDN3, MPZ, MRM1, DLX3, ZKSCAN1, ARHGEF6, TBC1D5, MED28, ZAN, MMRN2, TAF2, NAP1L2, INO80C, TMEM171, LOC100130301, PSMD4, MBD3L1, UGT2A3, STAB2, CA13, SVOPL, TNFSF13B, HERC6,
NOL8, MAP7D1, HABP4, GHITM, CENPK, LPAR6, GLUD1, MTA3, FOLR1, TRIM60, PHF21A, RBMX, FLVCR2, SLC43A1, USP25, RSAD1, VPS37A, ARHGAP30, TSPAN3, ACTR10, ATP6V1G1, ZBTB40, CHLSN, SMIM3, PKN3,
TSHZ1, CHRNE, IKBIP, SVEP1, PPHLN1, DIS3L, KCNK5, LGALS3BP, ADH1C, NR1D2, ASAH1, HAUS7, UBAP1, PYGO2, ING1, KRT26, SEMA6B, PHOX2B, UBQLN1, SLC12A9, GDI2, HTR2C, TEX12, TRAF2, KIAA0930,
TICAM2, ERMAP, C1orf116, LIPE, ANKRD60, OSBPL1A, SLC34A1, INPP5B, RPL4, RPS4Y1, KYAT3, STRA6, WNT16, HOXC9, TMEM208, SSRP1, CCDC181, SLC47A1, TMEM11, MYBL1, PCDHB15, ABCA3, ALDOA, PCDHB3, PGAP3,
IL17F, COIL, EBNA1BP2, TEAD1, SAR1B, SOX14, ADGRE5, MMP28, CYTH1, ESM1, H2AJ, CHMP2B, EP400, PDK4, ERI2, PARP9, PPP2R1A, PGPEP1, MISP, TAS2R46, TAAR9, ISY1-RAB43, CCDC82, FIZ1, DHX38,
LYAR, TAS2R41, ALDH7A1, TAF15, DELE1, SLC16A9, GSC, IFT88, FBXW2, BST1, TSC1, EML4, MMP2, TRDMT1, BEGAIN, ACADSB, TLR5, CNOT11, DSG1, SLAIN1, RBL2, TRIM56, AHNAK, GDPD4, DNAJC18,
SLC35B3, ARL9, TRPC7, YAE1, RAB11B, FAM120A, SLC22A8, PLK1, RPL7A, MED23, SLC25A30, ZNF518A, SDCBP2, RPL6, SLC25A36, CHMP4C, POLG2, PRKCQ, RXFP4, MGAT5B, CIMIP2B, TMT1A, RNF4, TRAK1, KANSL3,
EAF1, EFCAB14, LCOR, CCR9, LOC101929469, ITGB1BP2, ZMYND19, ENPP2, FNDC3A, SEC24C, SERPIND1, MXRA8, PRKAA2, TAOK3, CALU, ABCC1, FBXO28, HELB, TNNI2, CENPU, IQSEC3, SSTR5, FMOD, SNRPA1, NMU,
UBTD1, BAZ1B, RPS19BP1, FETUB, KIF13B, APLP2, DYNLT2B, DDIT4, HMGCL, PLA2G12A, OSR1, NDUFS1, CARD19, ATP6V1C1, TAF4B, ALDH1A2, THUMPD2, ACHE, GPR21, SMIM24, MED30, CORO6, TLE5, RETREG3, SPAST,
CCL22, ARID1A, GIGYF1, ACADL, LARP4B, CLTRN, TFPT, DOK1, NECTIN4, SOD3, GABRA3, WFDC2, GP1BA, UBXN7, TRPV4, SCARA5, LYSMD2, KLHDC7A, TNFSF12, HNRNPH2, TSACC, MSX1, ENTPD7, RASAL3, CRB2,
UBL3, SYDE1, STEAP1, PAK4, UCK2, GMNN, TADA2A, LYZL6, C1orf216, LSP1, SLC13A3, IDO1, TKFC, PSIP1, THBD, ITPKB, CLDN18, TCERG1L, PDHA1, DESI2, NDOR1, PNKD, RGS10, ARHGAP35, SLC27A1,
SALL2, ACAA2, WDR35, CAB39L, TTC24, OAS3, SSTR3, TSG101, DOCK7, MICU3, BCLAF1, PKN2, TMCO5A, DMAP1, ACKR4, CNNM3, ACSS2, MGRN1, HMGCLL1, PROX2, CFAP300, FRMPD1, ING5, C3orf62, SPATA20,
OR51A7, TTC33, KICS2, PAPOLB, ATP7A, SPOCK1, TNRC18, CHD4, TRMO, VAMP8, CDKN2AIP, ECE1, CDH26, NUBP1, STK36, ATP1B3, COX7A1, TMEM205, DNAJC9, CAPN5, TRIM29, RBP3, ITFG1, RIGI, RNF133,
XKR8, ZNF354C, TSSK2, CDC42BPG, MMP25, MIER3, NFE2L1, DIDO1, MLF1, STK11, ADAP2, CLN8, HSPA4L, TRIP4, CAPG, RCBTB2, ATP5F1D, SKIDA1, LIG1, MMUT, KRT73, LPCAT2, F2RL3, ADAMTSL3, CAVIN4,
SQSTM1, ZBTB26, IKBKG, ARSI, SNRPD1, SKP1, SART1, DDA1, ASCC3, OR1L8, LDAF1, ALS2CL, KLF3, OSBPL9, FNDC3B, TINAG, PLA2G5, PAX7, MPP1, OR51E1, CTNNAL1, SLC45A4, TRIM31, HPD, ABCA6,
HP, COPS7A, PAIP2, PGS1, JPT2, CNFN, ARL13B, DDX17, UPK3B, SUPT16H, FOXP3, LASP1, LOC646862, EFEMP1

Low expression (612):
HSD17B10, GUF1, GPS1, FGF16, LRRTM4, USE1, LIX1, DYNC1LI1, SETD4, TRIT1, OR10P1, CYC1, GBP5, HEY1, DCSTAMP, WWP2, IL18BP, PRR23A, VPS26A, MIS12, TAF7L, EMX2, FBXO8, RCHY1, RAPGEF6,
SOX9, SNTG2, MTFR1L, TMEM183A, PLPP2, DR1, MCRIP1, HERC1, VGLL2, SFXN3, ERGIC1, EIF5A, FGF3, DNAJC10, TMEM38A, ROPN1L, WDR5, TBC1D13, LARS2, GRN, TLE3, C11orf96, FAM180A, TGIF2, TMEM40,
TRPT1, LIF, SLC38A7, CNOT1, ZNF296, BTAF1, FLAD1, P4HA1, BBS4, PRMT6, NPEPPS, GPR50, ELF1, ZNF410, NACC1, EXOSC7, PDCD6, PSMB4, SUPT5H, SCP2D1, ARID1B, SPCS1, SELENOW, ERCC8, PLPPR5,
SLC44A5, PTRH2, TUBGCP6, GJB4, USP4, RGS14, NEIL1, DYM, EHHADH, PNMA2, PKM, SLC25A43, CCNL1, KBTBD2, ELF2, FTSJ3, USP16, RFC3, BARX2, RGR, ERN1, PELI1, CYP46A1, ADAMTS15, TRAFD1,
TMEM54, ARG2, UPB1, ATAD1, SLC22A3, FAM110A, LRAT, FMC1, ST6GAL2, MFSD6L, EIF2S1, CNGA2, ANGEL2, ATP11B, NEDD8, IVNS1ABP, AIRIM, FAM135A, IL4I1, SSR3, BACE2, IKZF4, GMEB1, MIEF2, CERT1,
RTL6, PKHD1L1, TBCK, LTK, DNAJC15, VTI1B, RNASE2, RAB24, TMCO6, N4BP1, MN1, KBTBD4, MYG1, GALNT18, GATA6, HBS1L, ATM, AKNAD1, SELENOK, EDAR, PTGS2, ZDHHC4, HOMER2, RNASEK, DVL1,
C1orf185, ATXN7L1, SEC13, GNAO1, PRSS45P, CDPF1, SAYSD1, CHMP6, ZIC4, RAB11FIP3, FBXO45, UBE2K, CRADD, FGD5, SERBP1, USP46, KEL, REST, APBB3, ABHD16A, PDE8B, CCNB2, EEF1B2, MARCHF6, MYCBP,
GNG4, FKBP3, NEXN, PIERCE2, BRMS1L, TBC1D8, CRYL1, SLC26A4, PRR12, FIBP, FABP1, RPS21, PHLDA1, PKIA, IRAK1BP1, FCRLA, FBXW11, NFU1, INCA1, BORCS5, B3GALNT1, TPGS2, NSF, ARMCX2, ZNF689,
SLC30A8, MTMR9, OR52B2, SLC1A2, GABRB2, TMED1, C2CD4C, PSAPL1, GRAMD1A, PPP1R11, ZNF180, VKORC1, RTCB, GNAT2, RNF121, POLB, BEX1, ASB1, ACTG1, NOB1, TMEM204, RAC3, CRY2, PTGER2, KIF18A,
LOC102723899, APOB, HECW2, SYNGR1, CYTH2, TXNRD2, FERRY3, SLC39A2, CYP11A1, CMTR1, SLC22A13, SLIT3, ATG13, APBA3, NHLRC2, MYNN, DDB2, PXDN, ST18, CAV3, XYLT2, DCTN3, SHROOM1, TCF15, VIPR2,
CORT, UPF3B, CPA3, SEMA4A, RAB11FIP4, SLC39A10, HAPSTR1, ATP5PD, XPC, KTI12, PUSL1, PHF13, IL2RA, TMEM200A, ADIPOQ, RPGR, TCTA, BAP1, NAT8B, ELL3, CBFA2T3, UQCRC1, IL13RA1, P2RX1, ZNF697,
CACTIN, SDK2, SUPV3L1, TGFBR1, PANK1, DUSP19, SCARF2, AKT2, ADNP2, DNAH14, FYN, LRRC41, KLHL20, EIF3L, KISS1, SYDE2, CMSS1, VAMP2, COMT, PTH, PCBP4, FMO2, CDC42EP2, SLC6A3, SMPDL3A,
TNR, LMAN2L, DNAJC14, CIDEA, BTBD7, TMEM121, SLC41A2, ZBTB2, ENTPD8, STX5, PRSS50, RAB6A, COL6A2, B3GALT2, EFCAB5, KCNA4, TVP23B, CNTNAP3, TRIM39, OR51F2, DAB1, SMURF2, CNOT3, PRDX2, CCDC28A,
ACYP1, RIMS4, MAP9, TRMT10C, CYBB, OR6S1, ZNF169, UBE2A, FCER1A, TSPAN31, PACSIN1, UQCC2, MCL1, TRPS1, CHAF1B, TMBIM6, HDDC3, SAMD4B, TGDS, DHX30, RPL22, HOOK1, BTG3, GAL3ST1, VAMP3,
DNAJB11, RIC8B, ENOX1, MRPL48, TRIM47, YDJC, ZNF286A, SFXN2, ADCY4, CAMSAP2, RAG2, ZMYND11, FRAT1, MRPL17, ARL5C, GIPC1, AGO3, UPK3BL1, POT1, COMMD10, RPAP3, ATP6V1E1, LIN37, SLC25A42, R3HDM2,
SLC6A6, OXSM, OR52I2, DOHH, ANAPC4, CASP6, TNFSF15, TNFRSF17, LMBRD1, HRAS, RUNX2, C21orf91, SPRED1, ALDH18A1, ENOPH1, TRMT2A, MED11, EZR, FIBIN, SENP2, ATP6V0D1, GOT1L1, NPB, FLRT1, CHMP1B,
ANAPC7, APEX2, CCNYL1, SYCE3, PEX12, GUK1, KDM5B, GRIP1, IL27RA, SMAD9, AGER, AAAS, DCAF12, SYT14, ARHGAP21, SERP2, SGCE, CHURC1, CA4, BANK1, ORAI1, SECTM1, LMBR1, GPC4, EGF,
MCM4, GCNT1, ANKRD17, ADRA1A, SENP6, CEACAM20, SBDS, ACAD10, CSNK1E, FIS1, CCDC17, AMMECR1L, CNIH3, IL22RA1, TEPSIN, IYD, TSPAN32, CACNG1, SEMA3C, FUNDC2, AK4, KPNA3, IL4, PIAS4, CFAP157,
NGF, CEP128, WT1, MICAL2, ERCC1, PFKM, NRAP, IFT56, NANOG, EFCAB6, MACIR, SDK1, NR2C1, CNIH2, TRAIP, DCTN6, MRPL35, THOC3, AP3M2, UBALD2, TMEFF2, STRAP, UBE2H, B3GNT7, TNPO2,
CEBPA, UNC45A, SPRYD3, ZNF280D, MANSC1, PAFAH1B2, CFP, TBPL2, RNF111, DGKG, TP53INP1, PPEF2, MTTP, LACTB2, TUBGCP3, GPR33, CHIT1, SETBP1, WASHC5, MYO15A, GHRL, BTN2A2, ASXL3, PPRC1, CD247,
IL20RB, ZNF790, PM20D2, C19orf53, POPDC3, SHPK, NCF4, VCF1, VPS18, SERAC1, UNKL, ZNF281, DNAJA4, DDX24, PLIN5, WDR45B, VAMP4, GGPS1, BET1L, TMPO, MRPL4, MSL1, SLCO6A1, TRIM21, ASPSCR1,
SULF2, NOPCHAP1, TFCP2L1, TUBGCP5, RTN1, GPAT3, LLPH, MIOS, MADD, ZC3HAV1, ERP44, TXNDC11, RAD54L, PHTF2, DTX2, MYO3B, WIPF1, MAU2, FASTKD5, ERC2, AHRR, RPL19, RAB1A, ADAMTS18, EIF2B2,
PIK3C2G, UFL1, PSMD3, EGFL7, SIM2, HCRT, IFT38, LLGL2, GRK6, OR4Q3, SNU13, SETX, MGAT4C, ANK3, TSGA13, PCDHA6, RHAG, PSTPIP1, KCNJ2, SIRT1, TEKT3, NTSR2, FGA, HSF2BP, YWHAG,
HAUS6, WDSUB1, PIWIL2, ENDOU, FANCI, UBQLN3, ERO1B, NDC1, BOD1, CCT5, GTF3C2, SLC6A7, POGLUT2, VEZF1, ARL2BP, RRP7A, DYNLRB1, MAD2L1BP, BLK, PIANP, SSBP1, RAP2A, BROX, SPATS2L, PRMT7,
ONECUT2, LIPG, RANBP9, LOC100505767, PDC, EDEM3, TRMT44, RIPK3, TMIGD1, TRAPPC14, EXOC4, CNPY4

Gene list: intermediate stratum of r9Ve
